# RFX4 (regulatory factor X4)

Organism: Homo sapiens
Source: ChEA3 tissue library, fibroblast
Content: genes co-expressed with the factor in samples of this tissue

Co-expressed genes (300):
IZUMO2, ELMOD1, RP11-1016B18.1, ATF7IP2, LRWD1, NUDT17, RP11-648O15.1, HVCN1, CELP, SPATS2, DYNLL1P7, PPATP1, RP11-367G18.2, RP11-341N2.5, RGS22, RPL31P12, RPL21P66, TCEAL3, FAM153CP, NELFA, RP11-90H3.1, RP11-23E10.4, RPL21P126, ZNF791, RP11-390M11.1,
PCSK2, PRDM7, INSL4, SMIM31, BTBD10P1, RPL34P31, C12orf43, CTD-3214H19.12, SYCE1L, IPO7P2, CTRC, FBXO16, MCM8, ARHGEF15, PTGR2, CTC-539A10.7, CTD-2651B20.5, PPEF1, ACBD7, CTD-2550O8.5, RP11-203F10.6, RPL21P67, RPS15AP11, GRIK4, IZUMO1,
AC073065.3, FADS6, RCL1, ZNF90, RNF212, DNASE1L3, CES4A, THAP3, ZNF567, SIM2, IRAK1BP1, CFAP184, USP48, AC026248.1, ARID4A, HACE1, SREK1IP1, GNAI3, FAM229A, RPL10P5, OLAH, ZNF350, AGBL1, PDE7B, SEC14L6,
TNFRSF1B, TFAP4, USP9YP3, MXD4, ZNF219, RWDD4P1, FAM27D1, XDH, C5AR2, CHST12, RPL21P42, ZNF616, FNBP1P1, KCNJ16, NUFIP1P1, NMUR1, EIF2AK2, LYRM2, RCSD1, RP11-492M23.2, TIMM23B, SCIMP, FLT3LG, ATF4P3, CTC-425K20.1,
MS4A10, AF111168.1, GRIN3B, MAP1LC3C, TSEN54, ZNF114, SYK, IGHVII-28-2, ATP5MF, PRPF4, MMP24OS, C19orf44, GLB1L3, HPS1, CTD-2090I13.3, ENY2, ZDHHC4, ANKRD11, PAFAH1B3, FMC1, FBXO25, RP11-461G12.2, ILDR1, GPR160, DAND5,
CIITA, CDHR4, PBX1, CYP4F8, CCDC180, BBIP1, RPL15P3, GNLY, FHIT, SLC2A5, NPY6RP, CCDC198, RGS10, NACC2, RPL32P3, TTPA, UNC13C, DSTYK, BNIPL, EBPL, SAMD10, ZDHHC24, SLC4A8, SIPA1L2, TRHDE,
RPAIN, GEMIN6, CMB9-22P13.1, ZDHHC14, EIF1AX, RBM20, LEKR1, ANAPC16, RP11-157L3.11, RPL21P131, RP11-497H16.7, ZNF461, RFFL, LRP2, RPL21P119, CAMK1D, FAH, TECPR1, ZNF490, DPH1, LRRD1, RHOF, CCDC144CP, ZNF684, EXPH5,
ZNF8, ST8SIA4, PLA2G4D, UBXN11, AC004953.1, ZNF876P, PIGR, CLIC4P1, CFHR1, HAP1, DNAH3, ADPRS, LY9, NLRC3, DBR1, PLEKHD1, AC005281.1, FTLP10, RP11-234A1.1, GPR82, TUBB2BP1, FUBP3, NWD1, FCAR, SLC52A1,
P2RX3, ZNF764, NCKAP5, FLJ42102, SLC15A1, TOMM7, SYT5, KCNE3, AC013399.3, SCNM1, VHL, TMCC1, PRSS27, ZNF20, GDPD1, MAP3K13, HOGA1, PCDHA5, ATP1A4, MRPL47, CLCN2, INAVA, ASPSCR1, HMGXB3, PAG1,
SLC35G5, IREB2, TARM1, COX7C, GAS7, CCR4, SVOP, GTF2IP1, ANKRD13C, SLC60A1, PI4KAP1, RDH5, ZNF814, SLC19A3, RNF157, MTND4P30, FKTN, RNF222, CATSPERG, UEVLD, COL9A1, SUN3, IPO5P1, CXorf38, SLC29A4,
RP1-283E3.4, MYL12A, RP11-506B6.7, SIGLEC8, SDS, FTH1P4, CD84, LILRB1, RP11-791G16.2, ZNRF1, ZNF716, RP11-864N7.2, CSNK1G1, TLCD4, CXCR2, ZNF630, FFAR4, HSP90AB7P, RASL10B, SCARF1, MYL10, GTF2IP7, PXMP4, CD200, ZNF99,
ABC7-42404400C24.1, B3GNT6, CACNA1G, GABBR2, CTB-167G5.6, SDK2, NFIA, TRPM1, SLAMF6, THOC5, RP11-270M14.1, CYP4F3, POLL, ZSCAN22, AC129778.2, EMC3-AS1, MRPL48, ZIM3, SCNN1A, SULT1C4, HECW1, UBTFL9, ZNF200, TRMT10B, PLA2G2D
